# diacylglycerol catabolic process

Organism: Caenorhabditis elegans
Source: Gene Ontology annotations
Aspect: biological process
Evidence codes: IBA biological aspect of ancestor

The chemical reactions and pathways resulting in the breakdown of diacylglycerol, a glyceride in which any two of the R groups (positions not specified) are acyl groups while the remaining R group can be either H or an alkyl group.

Genes annotated directly (1):
- dagl-2 (sn-1-specific diacylglycerol lipase): involved in, IBA

Identifier: GO:0046340
Synonyms: diacylglycerol breakdown; diacylglycerol catabolism; diacylglycerol degradation; diglyceride catabolism
Parent terms: is a diacylglycerol metabolic process; is a acylglycerol catabolic process
